Organism: Schizosaccharomyces pombe
Source: Gene Ontology annotations
Aspect: biological process
Evidence codes: IMP mutant phenotype

Genes annotated directly (2):
- rpm1 (3' ssRNA-specific 3'-to-5' exonuclease): involved in, IMP PMID:18304578
- rpm2 (ATP-dependent RNA helicase Rpm2): involved in, IMP PMID:18304578

GO term: mitochondrial mRNA 3'-end processing
Any process involved in forming the mature 3' end of an mRNA molecule that derives from the mitochondrial genome.
Identifier: GO:0090616
Parent terms: is a mitochondrial RNA 3'-end processing; is a mRNA 3'-end processing; is a mitochondrial mRNA processing
